# PMC7149907 F5

Organism: Homo sapiens
Source: Enrichr library PFOCR Pathways 2023
Set type: genes read from a pathway figure of a published paper
Resource: https://pfocr.wikipathways.org/

Genes (16):
TP53, TRP63, EGFR, ANG, CDH5, TP63, TAFAZZIN, CCN2, CD4, EZH2, MMP2, EBPL, CD47, GSK3B, MYC, BAX

Study: PMC7149907
